Gene list: BIOCARTA_CDC25_PATHWAY
Species: Mus musculus
Database: MSigDB 2026.2.Mm, BioCarta pathways
Description: cdc25 and chk1 Regulatory Pathway in response to DNA damage

Members (8):
Ywhah, Cdc25c, Myt1, Cdc25b, Chek1, Cdc25a, Cdk1, Wee1
